Norovirus Hu/GII-4/CGMH26/2010/TW major viral capsid protein (gene: VP1)
Homo sapiens, Enrichr library Virus-Host PPI P-HIPSTer 2020

Set type: human proteins that interact, or are predicted to interact, with a virus or viral protein
Resource: http://phipster.org/

Genes (54):
- ITGA4 (integrin subunit alpha 4)
- NFKB1 (nuclear factor kappa B subunit 1)
- YWHAB (tyrosine 3-monooxygenase/tryptophan 5-monooxygenase activation protein beta)
- LILRB1 (leukocyte immunoglobulin like receptor B1)
- UBC (ubiquitin C)
- PSMB6 (proteasome 20S subunit beta 6)
- NPM1 (nucleophosmin 1)
- YWHAE (tyrosine 3-monooxygenase/tryptophan 5-monooxygenase activation protein epsilon)
- FLNA (filamin A)
- MSN (moesin)
- CTNNB1 (catenin beta 1)
- FN1 (fibronectin 1)
- PFAS (phosphoribosylformylglycinamidine synthase)
- GRK2 (G protein-coupled receptor kinase 2)
- UBD (ubiquitin like modifier D)
- BRCA1 (BRCA1 DNA repair associated)
- PIK3R1 (phosphoinositide-3-kinase regulatory subunit 1)
- SQSTM1 (sequestosome 1)
- CD8A (CD8 subunit alpha)
- CDK2 (cyclin dependent kinase 2)
- VCAM1 (vascular cell adhesion molecule 1)
- B2M (beta-2-microglobulin)
- TERF2 (telomeric repeat binding factor 2)
- EZR (ezrin)
- ARHGEF4 (Rho guanine nucleotide exchange factor 4)
- RELA (RELA proto-oncogene, NF-kB subunit)
- LILRB2 (leukocyte immunoglobulin like receptor B2)
- SUMO2 (small ubiquitin like modifier 2)
- LGALS1 (galectin 1)
- BAG3 (BAG cochaperone 3)
- YWHAH (tyrosine 3-monooxygenase/tryptophan 5-monooxygenase activation protein eta)
- STAT3 (signal transducer and activator of transcription 3)
- YWHAQ (tyrosine 3-monooxygenase/tryptophan 5-monooxygenase activation protein theta)
- SFN (stratifin)
- SUMO1 (small ubiquitin like modifier 1)
- ERBB3 (erb-b2 receptor tyrosine kinase 3)
- GRB2 (growth factor receptor bound protein 2)
- SRC (SRC proto-oncogene, non-receptor tyrosine kinase)
- TARS1 (threonyl-tRNA synthetase 1)
- IGSF8 (immunoglobulin superfamily member 8)
- ATM (ATM serine/threonine kinase)
- TRIM21 (tripartite motif containing 21)
- HLA-A (major histocompatibility complex, class I, A)
- KIR3DS1 (killer cell immunoglobulin like receptor, three Ig domains and short cytoplasmic tail 1)
- APP (amyloid beta precursor protein)
- YWHAG (tyrosine 3-monooxygenase/tryptophan 5-monooxygenase activation protein gamma)
- AP2A1 (adaptor related protein complex 2 subunit alpha 1)
- STAT1 (signal transducer and activator of transcription 1)
- TERF1 (telomeric repeat binding factor 1)
- ERBB2 (erb-b2 receptor tyrosine kinase 2)
- YWHAZ (tyrosine 3-monooxygenase/tryptophan 5-monooxygenase activation protein zeta)
- EGFR (epidermal growth factor receptor)
- THBS1 (thrombospondin 1)
- EP300 (EP300 lysine acetyltransferase)
